# catalytic step 2 spliceosome

Organism: Saccharomyces cerevisiae S288C
Source: Gene Ontology annotations
Aspect: cellular component
Evidence codes: IBA biological aspect of ancestor; IEA electronic annotation

A spliceosomal complex that contains three snRNPs, including U5, bound to a splicing intermediate in which the first catalytic cleavage of the 5' splice site has occurred. The precise subunit composition differs significantly from that of the catalytic step 1, or activated, spliceosome, and includes many proteins in addition to those found in the associated snRNPs.

Genes annotated directly (1):
- CDC40 (Cdc40p): part of, IEA; IBA

Genes annotated directly: part of, IBA (25):
- CUS1 (U2 snRNP complex subunit CUS1)
- CWC15 (U2-type spliceosomal complex subunit CWC15)
- CWC22 (U2-type spliceosomal complex subunit CWC22)
- CWC27 (putative peptidylprolyl isomerase CWC27)
- FAL1 (ATP-dependent RNA helicase FAL1)
- HSH155 (U2 snRNP complex subunit HSH155)
- IST3 (U2 snRNP complex subunit IST3)
- ISY1 (Isy1p)
- LSM3 (U4/U6-U5 snRNP complex subunit LSM3)
- LSM7 (Sm-like protein LSM7)
- PRP11 (spliceosome assembly protein PRP11)
- PRP2 (DEAH-box RNA-dependent ATPase PRP2)
- PRP21 (Prp21p)
- PRP22 (DEAH-box ATP-dependent RNA helicase PRP22)
- PRP28 (mRNA splicing protein PRP28)
- PRP46 (mRNA splicing protein PRP46)
- PRP6 (U4/U6-U5 snRNP complex subunit PRP6)
- PRP8 (U4/U6-U5 snRNP complex subunit PRP8)
- RDS3 (U2 snRNP complex subunit RDS3)
- SMB1 (mRNA splicing protein SMB1)
- SMD1 (mRNA splicing protein SMD1)
- SMD2 (mRNA splicing protein SMD2)
- SMD3 (mRNA splicing protein SMD3)
- SMX2 (mRNA splicing protein SMX2)
- SMX3 (mRNA splicing protein SMX3)

Further genes annotated to more specific terms (9):
SYF1, ECM2, YJU2, SYF2, PRP45, PRP16, CLF1, CWC2, SNU114

Identifier: GO:0071013
Parent terms: is a spliceosomal complex; is a catalytic complex
Child terms with annotated genes: U2-type catalytic step 2 spliceosome (11)
